Gene set: GOBP_XENOBIOTIC_TRANSPORT_ACROSS_BLOOD_BRAIN_BARRIER
Species: Mus musculus
Database: MSigDB 2026.2.Mm, GO biological process
Description: xenobiotic transport across blood-brain barrier
Exact source: GO:1990962

Members (6):
Abcb1a Abcb1b Abcg3 Abcc1 Abcc2 Abcg2
